# Nicotinic acetylcholine-gated receptor, transmembrane domain

Organism: Homo sapiens
Source: Harmonizome dataset InterPro Predicted Protein Domain Annotations
Set type: protein domain
Association: protein-protein domain associations by sequence similarity to domain signatures
Measurement: association by computational motif search

Genes (23):
- CHRFAM7A (CHRNA7 (exons 5-10) and FAM7A (exons A-E) fusion)
- CHRNA1 (cholinergic receptor nicotinic alpha 1 subunit)
- CHRNA10 (cholinergic receptor nicotinic alpha 10 subunit)
- CHRNA2 (cholinergic receptor nicotinic alpha 2 subunit)
- CHRNA3 (cholinergic receptor nicotinic alpha 3 subunit)
- CHRNA4 (cholinergic receptor nicotinic alpha 4 subunit)
- CHRNA5 (cholinergic receptor nicotinic alpha 5 subunit)
- CHRNA6 (cholinergic receptor nicotinic alpha 6 subunit)
- CHRNA7 (cholinergic receptor nicotinic alpha 7 subunit)
- CHRNA9 (cholinergic receptor nicotinic alpha 9 subunit)
- CHRNB1 (cholinergic receptor nicotinic beta 1 subunit)
- CHRNB2 (cholinergic receptor nicotinic beta 2 subunit)
- CHRNB3 (cholinergic receptor nicotinic beta 3 subunit)
- CHRNB4 (cholinergic receptor nicotinic beta 4 subunit)
- CHRND (cholinergic receptor nicotinic delta subunit)
- CHRNE (cholinergic receptor nicotinic epsilon subunit)
- CHRNG (cholinergic receptor nicotinic gamma subunit)
- HTR3A (5-hydroxytryptamine receptor 3A)
- HTR3B (5-hydroxytryptamine receptor 3B)
- HTR3C (5-hydroxytryptamine receptor 3C)
- HTR3D (5-hydroxytryptamine receptor 3D)
- HTR3E (5-hydroxytryptamine receptor 3E)
- ZACN (zinc activated ion channel)

Link: https://www.ebi.ac.uk/interpro/entry/IPR027361
